Organism: Homo sapiens
Source: DGIdb

Targets (4):
- IDH1 (isocitrate dehydrogenase (NADP(+)) 1): DTC
- NPC1 (NPC intracellular cholesterol transporter 1): DTC
- RAB9A (RAB9A, member RAS oncogene family): DTC
- SLC5A7 (solute carrier family 5 member 7): DTC

Compound: TENONITROZOLE
